forelimb proximal interphalangeal joint
Mus musculus, Alliance of Genome Resources curated wild-type expression

Identifier: EMAPA:38045
Parent terms: is a forelimb interphalangeal joint; is a proximal interphalangeal joint
Aspect: anatomical structure

Genes expressed here (1):
- Gdf5 (growth differentiation factor 5): (TS23, RNA in situ) PMID:30225906
